GO term: xyloglucan:xyloglucosyl transferase activity
Species: Arabidopsis thaliana
Database: Gene Ontology annotations
Description: Catalysis of the cleavage of a beta-(1->4) bond in the backbone of a xyloglucan and transfers the xyloglucanyl segment on to O-4 of the non-reducing terminal glucose residue of an acceptor, which can be a xyloglucan or an oligosaccharide of xyloglucan.
Identifier: GO:0016762
Synonyms: endoxyloglucan transferase activity
Parent terms: is a glucosyltransferase activity
Aspect: molecular function
Evidence codes: EXP inferred from experiment; IBA biological aspect of ancestor; IDA direct assay; IEA electronic annotation; IMP mutant phenotype; ISS sequence or structural similarity

Genes annotated directly (17):
- XTH24 (xyloglucan endotransglucosylase/hydrolase 24): enables, IDA PMID:10406121; IEA; IBA
- XTH25 (xyloglucan endotransglucosylase/hydrolase 25): enables, IEA; IBA; ISS PMID:11673616
- XTH14 (xyloglucan endotransglucosylase/hydrolase 14): enables, EXP PMID:10406121; IEA; IBA
- XTH31 (xyloglucan endo-transglycosylase-related 8): enables, EXP PMID:23104861; IEA
- TCH4 (Xyloglucan endotransglucosylase/hydrolase family protein): enables, IDA PMID:10406121; IDA PMID:28443615; IEA; IBA
- XTH19 (xyloglucan endotransglucosylase/hydrolase 19): enables, IDA PMID:20732879; IEA; IBA
- XTH12 (xyloglucan endotransglucosylase/hydrolase 12): enables, IDA PMID:20732879; IEA; IBA
- XTH15 (xyloglucan endotransglucosylase/hydrolase 15): enables, EXP PMID:25446234; IEA; IBA
- XTH13 (xyloglucan endotransglucosylase/hydrolase 13): enables, IDA PMID:20732879; IEA; IBA
- XTH17 (xyloglucan endotransglucosylase/hydrolase 17): enables, IDA PMID:20732879; IEA; IBA
- XTH3 (xyloglucan endotransglucosylase/hydrolase 3): enables, IDA PMID:28443615; IEA; ISS PMID:11673616
- XTH33 (xyloglucan:xyloglucosyl transferase 33): enables, IEA; ISS
- XTH9 (xyloglucan endotransglucosylase/hydrolase 9): enables, IEA; ISS PMID:12856951
- XTH21 (xyloglucan endotransglucosylase/hydrolase 21): enables, IDA PMID:17674032; IEA; IBA
- EXGT-A3 (endoxyloglucan transferase A3): enables, IDA PMID:10406121; IEA; ISS PMID:15860011
- XTH18 (xyloglucan endotransglucosylase/hydrolase 18): enables, IDA PMID:20732879; IEA; IBA
- XTH4 (xyloglucan endotransglucosylase/hydrolase 4): enables, IMP PMID:1400418; IMP PMID:32005783; IEA; IBA; 1 more

Genes annotated directly: enables, IEA (11):
XTH28, XTH30, XTH26, XTH11, XTH32, XTH2, XTH1, XTH29, XTH6, XTH7, XTH8

Genes annotated directly: enables, IEA; IBA (5):
- XTH10 (xyloglucan endotransglucosylase/hydrolase 10)
- XTH20 (xyloglucan endotransglucosylase/hydrolase 20)
- XTH5 (xyloglucan endotransglucosylase/hydrolase 5)
- XTH16 (xyloglucan endotransglucosylase/hydrolase 16)
- XTR6 (xyloglucan endotransglycosylase 6)
